Organism: Homo sapiens
Source: Enrichr library DisGeNET (part 1 of 2)
Set type: genes associated with a disease
Resource: https://www.disgenet.org

Genes (3918):
A2M, ABCA1, ABCA4, ABCA8, ABCB1, ABCB4, ABCB5, ABCB6, ABCC1, ABCC10, ABCC3, ABCC4, ABCC5, ABCE1, ABCG2, ABHD14B, ABI1, ABI3, ABI3BP, ABL1, ABO, ACACA, ACAN, ACCS, ACE,
ACKR1, ACKR2, ACKR3, ACKR4, ACLY, ACO2, ACP1, ACP3, ACP5, ACSM3, ACSS2, ACTA1, ACTA2, ACTB, ACTG2, ACTL6A, ACTN4, ACTR1B, ACTR2, ACVRL1, AD5, ADAM10, ADAM12, ADAM15, ADAM17,
ADAM23, ADAM28, ADAM8, ADAM9, ADAMTS1, ADAMTS13, ADAMTS18, ADAMTS2, ADAMTS5, ADAMTS8, ADAMTS9, ADAR, ADGRB1, ADGRE5, ADGRF3, ADGRF5, ADGRG1, ADGRG2, ADH1B, ADI1, ADIPOR1, ADM, ADORA1, ADORA2B, ADORA3,
ADRA1A, ADRA2B, ADRB2, ADRM1, AFAP1, AFAP1-AS1, AFAP1L1, AFDN, AFP, AGER, AGO1, AGO2, AGR2, AGR3, AGT, AGTR1, AGTR2, AHNAK, AHR, AHSA1, AICDA, AIF1, AIFM1, AIM2, AIMP1,
AIMP2, AJAP1, AJUBA, AK4, AKAP12, AKIRIN2, AKR1A1, AKR1B1, AKR1B10, AKR1C1, AKR1C2, AKR1C3, AKT1, AKT2, AKT3, ALB, ALCAM, ALDH1A1, ALDH1A2, ALDH1A3, ALDH3A1, ALDOA, ALK, ALKBH1, ALOX12,
ALOX15, ALOX5, ALPI, ALPK1, ALPK2, ALX1, ALYREF, AMACR, AMBP, AMFR, AMOT, AMOTL1, ANG, ANGPT1, ANGPT2, ANGPTL1, ANGPTL2, ANGPTL4, ANGPTL7, ANIB1, ANKRD30A, ANKRD36B, ANKRD6, ANO1, ANO9,
ANOS1, ANP32B, ANPEP, ANTXR1, ANTXR2, ANXA1, ANXA13, ANXA2, ANXA2R, ANXA4, ANXA5, ANXA6, ANXA7, AOC4P, AP2A1, AP5Z1, APAF1, APBA3, APC, APCDD1, APCS, APEX1, API5, APLP1, APLP2,
APMAP, APOA1, APOBEC3B, APOC3, APOE, APP, APRG1, APRT, AQP1, AQP3, AQP5, AR, AREG, ARF1, ARF3, ARF4, ARF6, ARG1, ARHGAP1, ARHGAP18, ARHGAP24, ARHGAP32, ARHGAP35, ARHGAP5, ARHGDIA,
ARHGDIB, ARHGEF2, ARHGEF25, ARHGEF28, ARHGEF4, ARHGEF5, ARHGEF7, ARHGEF9, ARID1A, ARID3A, ARID3B, ARID4A, ARID4B, ARL2BP, ARL4C, ARL6IP5, ARMC9, ARNT, ARRB1, ARRB2, ARSF, ARTN, ASAP1, ASCL2, ASPH,
ASPN, ASPSCR1, ASS1, ATAD2, ATAD3A, ATF1, ATF2, ATF3, ATF4, ATF7IP, ATG16L1, ATG5, ATL1, ATM, ATN1, ATOH1, ATP11A, ATP12A, ATP2A3, ATP5PB, ATP6V0C, ATP6V1C1, ATXN1, AURKA, AURKB,
AXIN1, AXIN2, AXL, AZGP1, B2M, B3GALNT1, B3GAT1, B3GNT6, B3GNT7, B4GALNT2, B4GALT3, B4GAT1, BACE2, BACH1, BAD, BAG1, BAG3, BAK1, BAMBI, BANP, BAP1, BATF2, BAX, BAZ2A, BBS2,
BCAM, BCAR1, BCAR3, BCAR4, BCAT1, BCL10, BCL2, BCL2A1, BCL2L1, BCL2L10, BCL2L11, BCL2L12, BCL2L13, BCL2L2, BCL3, BCL6, BCL6B, BCL9, BCORL1, BDKRB2, BDNF, BECN1, BEST1, BEX1, BGLAP,
BGN, BHLHE22, BHLHE41, BID, BIK, BIN1, BIRC2, BIRC3, BIRC5, BIRC6, BIRC7, BLID, BLM, BLTP2, BMI1, BMP1, BMP2, BMP4, BMP5, BMP6, BMP7, BMPR1A, BMPR2, BMS1, BMX,
BNIP3, BNIP3L, BRAF, BRCA1, BRCA2, BRCA3, BRD2, BRD4, BRF2, BRI3BP, BRMS1, BRMS1L, BRS3, BSG, BSND, BST1, BST2, BTF3, BTF3P11, BTG1, BTG2, BTG3, BTK, BTRC, BUB1,
BUB1B, BUD31, C16orf82, C1GALT1, C1orf52, C1QA, C1QBP, C1QL1, C1R, C20orf181, C2CD5, C5AR1, CA12, CA2, CA3, CA5A, CA9, CAB39, CACNA2D3, CACUL1, CADM1, CALCA, CALCR, CALD1, CALM1,
CALM2, CALM3, CALR, CALU, CAMLG, CAMP, CANX, CAP2, CAPG, CAPN1, CAPN3, CAPNS1, CAPRIN1, CARD10, CARD16, CARM1, CASC11, CASC2, CASC3, CASP1, CASP10, CASP3, CASP7, CASP8, CASR,
CASZ1, CAT, CAV1, CAV2, CAVIN1, CAVIN2, CAVIN3, CBFA2T2, CBFA2T3, CBL, CBLB, CBLIF, CBLL2, CBR1, CBR3, CBR3-AS1, CBS, CBX1, CBX2, CBX4, CBX5, CBX7, CBX8, CCAR2, CCAT1,
CCAT2, CCDC136, CCDC178, CCDC6, CCDC66, CCDC8, CCDC88A, CCK, CCKBR, CCL14, CCL15, CCL18, CCL19, CCL2, CCL20, CCL21, CCL22, CCL25, CCL28, CCL3, CCL5, CCL8, CCN1, CCN2, CCN3,
CCN4, CCN5, CCN6, CCNA1, CCNA2, CCNB1, CCNB2, CCND1, CCND2, CCNE1, CCNE2, CCNG1, CCR1, CCR10, CCR2, CCR4, CCR5, CCR6, CCR7, CCR9, CD14, CD151, CD163, CD164, CD177,
CD19, CD1A, CD1D, CD2, CD200, CD200R1, CD209, CD22, CD226, CD24, CD248, CD274, CD276, CD28, CD302, CD33, CD34, CD36, CD38, CD3D, CD4, CD40, CD40LG, CD44, CD46,
CD47, CD53, CD55, CD58, CD59, CD63, CD70, CD74, CD79A, CD80, CD81, CD82, CD83, CD86, CD9, CD99, CDC123, CDC20, CDC25A, CDC25B, CDC42, CDC6, CDC73, CDCA2, CDCA7L,
CDCP1, CDH1, CDH11, CDH13, CDH17, CDH2, CDH23, CDH3, CDH5, CDH6, CDK1, CDK2, CDK2AP1, CDK4, CDK5, CDK5R1, CDK5RAP3, CDK6, CDK7, CDK9, CDKL2, CDKN1A, CDKN1B, CDKN1C, CDKN2A,
CDKN2B, CDKN2C, CDKN3, CDO1, CDR2, CDR3, CDSN, CDX2, CEACAM1, CEACAM3, CEACAM5, CEACAM6, CEACAM7, CEBPA, CEBPB, CEBPD, CEMIP, CENPF, CENPH, CENPW, CEP55, CEP70, CERS1, CERS2, CERS6,
CETN1, CFDP1, CFH, CFL1, CFLAR, CFTR, CGA, CGB3, CGB5, CGB8, CH25H, CHAF1A, CHD1L, CHD5, CHD8, CHEK1, CHEK2, CHGA, CHGB, CHI3L1, CHKA, CHL1, CHPT1, CHRDL1, CHRM3,
CHRNA3, CHST10, CHST11, CHST3, CHUK, CIAPIN1, CIB1, CIB2, CIC, CILK1, CIP2A, CISD2, CISH, CITED2, CIZ1, CKAP4, CKB, CKS2, CLCA2, CLCN3, CLCN4, CLCP1, CLDN1, CLDN10, CLDN16,
CLDN18, CLDN2, CLDN3, CLDN4, CLDN5, CLDN6, CLDN7, CLEC1B, CLEC3B, CLIC1, CLIC3, CLIP1, CLOCK, CLSPN, CLU, CMA1, CMPK1, CMPK2, CMTM3, CNBP, CNDP2, CNMD, CNOT2, CNOT6, CNOT7,
CNR1, CNR2, CNTN1, CNTN5, CNTN6, CNTNAP1, COL11A1, COL11A2, COL15A1, COL18A1, COL1A1, COL1A2, COL3A1, COL4A2, COL4A3, COL4A6, COL5A1, COL6A1, COL6A2, COL6A3, COLEC10, COMMD3-BMI1, COP1, COPS3, COPS5,
COPS6, CORD1, CORO1A, CORO1C, COX5A, COX8A, CPB1, CPE, CPEB2, CPEB4, CPED1, CPNE3, CPOX, CPQ, CPS1-IT1, CPSF2, CPT1A, CR1, CRCP, CREB1, CREB3, CREB3L1, CREM, CRH, CRHR1,
CRIP1, CRIPTO, CRIPTOP6, CRISP2, CRISP3, CRISPLD2, CRK, CRKL, CRLF2, CRMP1, CRNDE, CRNN, CRP, CRTC1, CRX, CRY2, CRYAB, CRYGD, CSE1L, CSF1, CSF1R, CSF2, CSF3, CSF3R, CSGALNACT1,
CSH1, CSH2, CSK, CSMD1, CSN2, CSNK1A1, CSNK1D, CSNK1G2, CSNK1G3, CSPG4, CST1, CST2, CST3, CST5, CST6, CST7, CSTA, CT45A1, CTAG1A, CTAG1B, CTBP1, CTBP2, CTCF, CTCFL, CTH,
CTHRC1, CTLA4, CTNNA1, CTNNAL1, CTNNB1, CTNNBIP1, CTNNBL1, CTNND1, CTNND2, CTSB, CTSD, CTSH, CTSK, CTSL, CTSO, CTSS, CTSZ, CTTN, CTU1, CTU2, CUL1, CUL3, CUX1, CX3CL1, CXADR,
CXCL1, CXCL10, CXCL11, CXCL12, CXCL13, CXCL14, CXCL16, CXCL17, CXCL2, CXCL3, CXCL5, CXCL6, CXCL8, CXCL9, CXCR1, CXCR2, CXCR3, CXCR4, CXCR6, CXXC4, CYB5A, CYB5R3, CYBB, CYCSP25, CYLD,
CYP17A1, CYP19A1, CYP1A1, CYP1B1, CYP24A1, CYP27B1, CYP2A6, CYP2B6, CYP2C19, CYP2D6, CYP2E1, CYP2J2, CYP2R1, CYP3A4, CYP3A5, CYTL1, CYTOR, DAB1, DAB2, DAB2IP, DACH1, DACT1, DACT2, DAG1, DAP,
DAPK1, DAPK2, DAPK3, DAXX, DBNL, DCAF6, DCBLD2, DCC, DCLK1, DCLRE1C, DCN, DCSTAMP, DCTN4, DCTN6, DCUN1D1, DDAH1, DDB2, DDC, DDIT3, DDR1, DDR2, DDX1, DDX19A, DDX20, DDX3X,
DDX46, DDX5, DDX53, DEF6, DEFA1, DEFA1B, DEFB1, DEFB103A, DEFB103B, DEFB4A, DEFB4B, DEGS1, DEK, DENND2D, DENR, DEPTOR, DERL2, DES, DGCR2, DGKZ, DHCR24, DHDDS, DHFR, DHH, DHRS3,
DHRS7, DHX16, DHX32, DIAPH1, DIAPH3, DICER1, DIO3, DIPK2A, DIRAS1, DIRAS3, DIXDC1, DKK1, DKK2, DKK3, DKK4, DLC1, DLD, DLEC1, DLG5, DLGAP5, DLL4, DLX2, DLX4, DLX5, DLX6,
DMD, DMP1, DNAH8, DNAJA3, DNAJB1, DNAJB4, DNASE1, DNER, DNLZ, DNM1L, DNM2, DNMT1, DNMT3A, DNMT3B, DOCK1, DOCK10, DOCK11, DOCK3, DOCK4, DPAGT1, DPEP1, DPH3, DPP4, DPPA4, DPT,
DPYD, DPYSL3, DRAIC, DRD1, DRG1, DSC2, DSC3, DSCR8, DSG3, DSP, DTX3L, DUSP1, DUSP10, DUSP6, DUSP9, DVL1, DVL1P1, DVL3, DYNLL1, DYRK2, E2F1, E2F2, E2F3, E2F4, EBAG9,
EBI3, ECD, ECE1, ECM1, ECRG4, ECT2, EDIL3, EDN1, EDNRA, EDNRB, EEF1A1, EEF1A2, EEF1B2, EEF1B2P2, EEF1D, EEF2, EFEMP1, EFEMP2, EFNA1, EFNA3, EFNB1, EFNB2, EFS, EGF, EGFL7,
EGFR, EGLN1, EGR1, EGR3, EHMT2, EIF1AX, EIF2AK2, EIF2AK3, EIF3A, EIF3E, EIF3H, EIF3I, EIF4A1, EIF4A2, EIF4E, EIF4EBP1, EIF4G2, EIF5A, EIF5A2, EIF6, ELANE, ELAVL1, ELAVL2, ELAVL3, ELF3,
ELF5, ELMO1, ELN, ELOC, ELOVL4, ELP3, ELP4, EML4, EMP1, EN2, ENDOG, ENG, ENO1, ENO2, ENPP2, ENTPD1, EP300, EPAS1, EPB41L3, EPB41L4B, EPC1, EPCAM, EPHA1, EPHA10, EPHA2,
EPHA3, EPHA4, EPHA6, EPHA7, EPHA8, EPHB1, EPHB2, EPHB3, EPHB4, EPHB6, EPO, EPOR, EPS15, EPSTI1, ERBB2, ERBB3, ERBB4, ERCC1, ERCC4, ERCC5, ERCC8, EREG, ERG, ERLEC1, ERN1,
ERP29, ERRFI1, ERVK-10, ERVK-18, ERVK-19, ERVK-21, ERVK-24, ERVK-25, ERVK-7, ERVK-8, ERVK-9, ERVW-4, ESAM, ESM1, ESPL1, ESR1, ESR2, ESRP1, ESRP2, ESRRA, ESRRB, ETS1, ETS2, ETV1, ETV4,
ETV5, ETV6, ETV7, EVL, EWSAT1, EWSR1, EXO1, EXOC7, EYA2, EYA3, EZH2, EZR, F10, F11R, F2, F2R, F2RL1, F2RL2, F2RL3, F3, F7, F9, FABP4, FABP5, FABP6,
FABP7, FADD, FADS1, FADS2, FAF1, FAIM, FAIM2, FAM3B, FAM3C, FANCD2, FAP, FAS, FASLG, FASN, FAT1, FAT4, FBLIM1, FBLN1, FBLN2, FBLN5, FBN1, FBN2, FBXL5, FBXO32, FBXO8,
FBXW7, FDFT1, FEN1, FENDRR, FER, FERMT1, FERMT2, FERMT3, FES, FEZF1, FGF1, FGF11, FGF13, FGF17, FGF2, FGF23, FGF3, FGF4, FGF5, FGF7, FGF8, FGF9, FGFR1, FGFR2, FGFR3,
FGFR4, FH, FHIT, FHL1, FHL2, FILIP1L, FKBP4, FKBP5, FKBPL, FLI1, FLII, FLNA, FLNB, FLNC, FLOT1, FLOT2, FLT1, FLT3, FLT4, FLVCR1, FMNL2, FMNL3, FN1, FNBP1L, FNDC3B,
FOLH1, FOLH1B, FOLR1, FOS, FOSB, FOSL1, FOSL2, FOXA1, FOXA2, FOXC1, FOXC2, FOXD3, FOXF1, FOXF2, FOXJ1, FOXJ2, FOXL1, FOXL2, FOXM1, FOXO1, FOXO3, FOXO4, FOXP1, FOXP2, FOXP3,
FOXQ1, FOXR2, FPR1, FPR2, FRA16D, FSCN1, FSD1, FSD1L, FSIP1, FST, FSTL1, FTL, FTO, FURIN, FUS, FUT2, FUT3, FUT4, FUT5, FUT6, FUT7, FUT8, FUT9, FXR1, FXYD5,
FYN, FZD1, FZD5, FZD6, FZD7, FZR1, G3BP1, G3BP2, G6PD, GAB1, GAB2, GABARAPL1, GABPA, GABRA3, GACAT2, GACAT3, GADD45A, GADD45G, GAL3ST2, GALNT14, GALNT3, GALNT5, GAPDH, GARIN1A, GAS1,
GAS5, GAS6, GAST, GATA1, GATA2, GATA3, GATA4, GATA5, GATA6, GATA6-AS1, GATAD2B, GCG, GCLC, GCNT2, GCNT3, GDE1, GDF15, GDF2, GDNF, GEM, GEMIN2, GEMIN4, GFAP, GFI1, GFM1,
GFRA3, GGNBP2, GGTLC1, GH1, GHR, GHRHR, GINS2, GIT1, GJA1, GJA8, GJB1, GJB2, GKN2, GLB1, GLCE, GLI1, GLI2, GLO1, GLRX3, GLS, GLUL, GMDS, GMNN, GNA11, GNA12,
GNA13, GNA15, GNAI2, GNAI3, GNAQ, GNB3, GNE, GNL3, GNL3L, GNPDA2, GNRH1, GNRHR, GOLGA4, GOLM1, GOLPH3, GOPC, GORASP1, GOT2, GPAT3, GPC3, GPC5, GPCPD1, GPER1, GPI, GPNMB,
GPR119, GPR160, GPR18, GPR180, GPR183, GPR34, GPR4, GPR42, GPR68, GPR78, GPRC5A, GPRC5C, GPRC5D, GPSM2, GPT, GPX1, GPX2, GPX3, GPX4, GRAP2, GRB14, GRB2, GRB7, GREM1, GRHL2,
GRIA3, GRK2, GRK3, GRK5, GRK6, GRM1, GRM4, GRM5, GRN, GRP, GRPR, GSDMB, GSDME, GSK3B, GSN, GSTK1, GSTM1, GSTM3, GSTP1, GSTT1, GSTZ1, GTF2H1, GTPBP4, GTSE1, GUCY2C,
GUK1, GUSB, GZMB, GZMM, H19, H2AX, HAGLR, HAL, HAND2-AS1, HAO2, HAS1, HAS2, HAS3, HAVCR2, HAX1, HBB, HBEGF, HCA1, HCAR1, HCAR3, HCLS1, HCN1, HCRT, HCRTR1, HDAC1,
HDAC10, HDAC2, HDAC3, HDAC4, HDAC6, HDAC7, HDAC8, HDAC9, HDGF, HELLS, HELZ, HEPACAM, HERPUD1, HES1, HES5, HES6, HEY1, HGF, HGFAC, HHAT, HIC1, HIF1A, HINT1, HIP1, HIPK2,
HIVEP1, HIVEP3, HK2, HLA-A, HLA-B, HLA-C, HLA-DQB1, HLA-DRB1, HLA-G, HLTF, HM13, HMGA1, HMGA2, HMGB1, HMGB1P5, HMGCS2, HMGN5, HMGXB3, HMMR, HMOX1, HNF1A-AS1, HNF1B, HNF4A, HNRNPA2B1, HNRNPK,
HNRNPM, HOPX, HOTAIR, HOTTIP, HOXA1, HOXA10, HOXA11-AS, HOXA13, HOXA4, HOXA5, HOXA9, HOXB1, HOXB3, HOXB5, HOXB7, HOXB8, HOXB9, HOXC6, HOXC8, HOXC9, HOXC@, HOXD10, HOXD3, HOXD9, HP,
HPCA, HPGD, HPGDS, HPN, HPP1, HPR, HPRT1, HPSE, HPSE2, HPT, HRAS, HRC, HRG, HRH2, HRX, HSD11B1, HSD17B10, HSD17B2, HSD17B6, HSD17B7, HSF1, HSF2, HSP90AA1, HSP90AA2P, HSP90B1,
HSP90B2P, HSPA14, HSPA1A, HSPA1B, HSPA2, HSPA4, HSPA5, HSPA8, HSPA9, HSPB1, HSPB2, HSPB3, HSPBP1, HSPD1, HSPE1, HSPG2, HTATIP2, HTC2, HTR1D, HTRA1, HTT, HULC, HUNK, HYAL1, HYAL2,
HYAL3, HYCC1, IAPP, IARS1, IBSP, ICAM1, ICAM2, ICMT, ICOS, ID1, ID3, IDH1, IDH2, IDO1, IDUA, IER2, IFI27, IFIT3, IFITM1, IFITM2, IFITM3, IFNA1, IFNA10, IFNA13, IFNA14,
IFNA7, IFNAR1, IFNAR2, IFNB1, IFNG, IGF1, IGF1R, IGF2, IGF2BP1, IGF2BP3, IGF2R, IGFBP2, IGFBP3, IGFBP4, IGFBP5, IGFBP6, IGFBP7, IGSF8, IHH, IKBKB, IKBKE, IL10, IL11, IL12A, IL12B,
IL13, IL13RA2, IL15, IL17A, IL17RA, IL17RB, IL18, IL18R1, IL19, IL1A, IL1B, IL1RAPL1, IL1RN, IL2, IL20RA, IL21, IL23A, IL24, IL25, IL2RA, IL2RB, IL2RG, IL32, IL33, IL37,
IL4, IL4R, IL5, IL6, IL6R, IL6ST, IL7, ILF3, ILK, IMMP1L, IMMT, IMP3, INA, ING1, ING2, ING4, ING5, INHBA, INPP4B, INPP5J, INPPL1, INSIG2, INSR, INTS2, INTS6,
IPO13, IQGAP1, IQGAP3, IQSEC1, IRAK1, IRF1, IRF2, IRF3, IRF4, IRF5, IRF7, IRF8, IRS1, IRS2, IRX1, IRX2, ISG15, ISG20, ISYNA1, ITCH, ITGA1, ITGA2, ITGA2B, ITGA3, ITGA4,
ITGA5, ITGA6, ITGA7, ITGA9, ITGAE, ITGAM, ITGAV, ITGB1, ITGB2, ITGB3, ITGB4, ITGB5, ITGB6, ITIH1, ITIH3, ITIH5, ITK, ITLN1, JAG1, JAG2, JAK1, JAK2, JAK3, JAM3, JARID2,
JMJD6, JUN, JUNB, JUND, KARS1, KAT2B, KAT5, KAZN, KCMF1, KCNA3, KCNH1, KCNH2, KCNJ1, KCNK9, KCNMA1, KCNN3, KCNQ1, KCNQ1OT1, KCTD11, KDM1A, KDM2A, KDM2B, KDM3A, KDM4A, KDM4B,
KDM5B, KDM5D, KDM6B, KDR, KEAP1, KHDRBS1, KHSRP, KIF14, KIF18A, KIF22, KIF26B, KIF2C, KIF3A, KIF3C, KIF5B, KIFC1, KIR2DL1, KIR2DL2, KIR2DL4, KISS1, KISS1R, KIT, KITLG, KL, KLF10,
KLF11, KLF17, KLF2, KLF4, KLF5, KLF6, KLF8, KLF9, KLHDC4, KLK10, KLK11, KLK12, KLK13, KLK2, KLK3, KLK4, KLK5, KLK6, KLK7, KLK8, KLRC4-KLRK1, KLRK1, KMT2A, KMT2C, KMT5A,
KNG1, KPNA2, KPNA4, KRAS, KRT13, KRT14, KRT17, KRT18, KRT19, KRT20, KRT5, KRT6A, KRT7, KRT8, KSR1, L1CAM, LAMA3, LAMA4, LAMA5, LAMB1, LAMC2, LAMP1, LAMP2, LAMP3, LAMTOR1,
LAP3, LAPTM4B, LARGE2, LARP7, LASP1, LAT, LATS2, LBX1, LCN2, LCP1, LDHA, LDHB, LDLR, LEF1, LEP, LEPQTL1, LEPR, LETMD1, LGALS1, LGALS13, LGALS16, LGALS3, LGALS3BP, LGALS4, LGALS7,
LGALS7B, LGALS8, LGALS9, LGI1, LGI4, LGMN, LGR4, LGR5, LHCGR, LHX2, LIAT1, LIF, LIFR, LIG4, LILRB1, LILRB2, LIMA1, LIMK1, LIMK2, LIMS1, LIN28A, LIN28B, LIN7C, LINC-ROR, LINC00052,
LINC00312, LINC00313, LINC00328, LINC00673, LINC00963, LINC00974, LINC01191, LINC01194, LINC02210-CRHR1, LIPA, LLGL1, LLGL2, LMCD1, LMLN, LMNA, LMO1, LMO2, LMO4, LMX1A, LOC101060399, LOC102724197, LOC107984055, LOC110806263, LONP1, LORICRIN,
LOX, LOXL1, LOXL2, LOXL4, LPA, LPAR1, LPAR2, LPAR3, LPAR5, LPCAT1, LPL, LPXN, LRG1, LRIG1, LRP1, LRP1B, LRP5, LRP6, LRPPRC, LRRC26, LRRC4, LRRC59, LRRFIP1, LSAMP, LSR,
LTA, LTB4R2, LTBR, LTF, LUM, LXN, LY6D, LY6E, LY6K, LY75, LY96, LYN, LYPD3, LYPD5, LYVE1, LZTFL1, LZTS1, MACC1, MACF1, MAD1L1, MAD2L1, MAGEA1, MAGEA12, MAGEA2, MAGEA2B,
MAGEA3, MAGEC1, MAGEC2, MAGED1, MAGED2, MAGED4, MAGED4B, MAGEH1, MAGI2, MAGT1, MAL, MAL2, MALAT1, MAML1, MAML2, MAOA, MAP1B, MAP1LC3B, MAP2K1, MAP2K2, MAP2K4, MAP2K7, MAP3K1, MAP3K11, MAP3K2,
MAP3K20, MAP3K4, MAP3K5, MAP3K7, MAP3K8, MAP3K9, MAP4K3, MAP4K4, MAPK1, MAPK13, MAPK14, MAPK3, MAPK7, MAPK8, MAPK9, MAPKAP1, MAPT, MARCKS, MARCKSL1, MARK1, MARK2, MAT1A, MB, MBD1, MBD2,
MBD4, MBL2, MBTPS1, MC1R, MC4R, MCAM, MCAT, MCL1, MCM2, MCM8, MCPH1, MCRS1, MCTS1, MDC1, MDK, MDM2, MDM4, ME1, MECP2, MED1, MED15, MED19, MED23, MED28, MEG3,
MEN1, MERTK, MET, MFAP1, MFAP3, MFAP3L, MFGE8, MFN2, MFSD2A, MGAT5, MGMT, MGP, MIA, MIA2, MIAT, MIB1, MICA, MICAL2, MICALL2, MICB, MIEN1, MIF, MIIP, MIP, MIR100,
MIR106A, MIR106B, MIR107, MIR10A, MIR10B, MIR1182, MIR122, MIR1225, MIR1228, MIR1246, MIR1258, MIR125A, MIR126, MIR1260A, MIR1269A, MIR1290, MIR1291, MIR1297, MIR1301, MIR1303, MIR130A, MIR130B, MIR132, MIR1324, MIR133B

Gene set: Neoplasm Metastasis
